GATA3 20176728 CHIPCHIP TROPHOBLASTSTEMCELLS MOUSE
Mus musculus (genes given as human orthologs), ChEA3, literature ChIP-seq library

Content: genes bound by the factor in one published ChIP-seq study

Putative targets (680):
AACS, ABHD2, ACADL, ACKR2, ACSL4, ACSM3, ACTL6A, ACVR2A, ADAMTS5, ADAP2, ADCK1, ADCK5, ADGRF1, ADGRF2P, AEBP2, AFG2A, AGER, AGRP, AHCTF1, AHCY, AHR, AHRR, AJUBA, AK1, AKAP7,
AKAP8, ALAD, ALOX5, ALOXE3, ALPK3, AMBP, AMPH, ANAPC1, ANGEL2, ANKRD17, ANLN, AOX1, AP1M1, APBB1, APBB2, ARHGAP30, ARHGAP9, ARHGEF3, ARID5B, ARL4A, ARL6IP1, ARPC5, ARSA, ASB1, ASB14,
ASB15, ASB8, ASIC1, ATN1, ATOX1, ATP2B4, ATP6V0A1, AURKA, AURKAIP1, AVPI1, B4GALNT2, B4GALT5, BAG4, BAZ2A, BCO1, BECN1, BLOC1S1, BRF1, BTBD9, BTF3L4, BUB3, BZW2, CACNA1B, CACNA2D4, CAMK2A,
CANX, CAPN10, CAPN12, CAPNS1, CARD14, CARM1, CASP12, CASP8AP2, CBLC, CC2D1A, CCDC54, CCL1, CCL22, CCN2, CCNT1, CCR1, CCT5, CD3E, CD63, CDCA4, CDH13, CDK17, CDKN1B, CDKN1C, CHD4,
CHEK2, CHMP4B, CHST8, CISH, CIZ1, CLCN7, CLDN3, CLDN7, CLN8, CLNS1A, CLSTN1, CLTB, CLTC, CLU, CMA1, CMTM5, CNGA2, CNOT2, CNOT4, CNR2, CNTD1, COG1, COL17A1, COL4A1, COMMD8,
CORO2A, COX6C, CPAP, CPOX, CRABP1, CREB3L3, CREBL2, CREG2, CRH, CRIP2, CRYM, CSNK1E, CSNK1G3, CSRP1, CST11, CTBP1, CTSF, CTTNBP2NL, CXCL14, CXCR2, CYP46A1, DAPK1, DCLK2, DDAH1, DDB1,
DDC, DDX39A, DDX49, DIMT1, DISC1, DLG1, DLL1, DLX4, DMTN, DNAAF19, DNAAF4, DNAJB12, DNAJB6, DNMT3L, DPAGT1, DPP9, DPPA2, DRG2, DUSP10, DUSP2, DUSP6, DYSF, DZIP1L, E4F1, EDEM3,
EDN1, EEA1, EFL1, EFNA4, EFS, EHBP1, EHD1, EIF2AK3, EIF3D, EIF3E, EIF4ENIF1, ELP3, EMB, EMC4, EN1, ENDOD1, ENTPD3, ENTPD4, ENTPD6, EPCAM, EPX, ESRP2, ESRRB, ETV3, EZH1,
FADS6, FAF2, FBL, FBXO3, FCSK, FDPS, FECH, FEM1B, FERMT2, FGF1, FGF2, FMOD, FNDC5, FOXD2, FOXO6, FPR2, FSTL4, FTH1, GABARAP, GABRG3, GALNT10, GALNT18, GALR1, GAPDHS, GATA6,
GATB, GCLC, GDF15, GGT1, GJB5, GLTP, GNB4, GNG13, GNG7, GOLPH3, GOSR2, GP5, GPAM, GPR143, GPR45, GRAMD2A, GRB10, GRID1, GSTA3, GTPBP8, GUCA1A, H1-4, H2BC27P, H2BC4, H3C7,
HASPIN, HERPUD1, HERPUD2, HEY1, HIC2, HINT1, HLCS, HMBOX1, HNRNPK, HNRNPLL, HNRNPUL1, HOXA10, HOXB4, HOXC13, HOXD8, HPCAL4, HS3ST3B1, HSP90AB1, HSP90B1, HTR2A, HYOU1, IER3, IFNAR2, IFNL2, IFT54,
IGF1R, IGFBP4, IL25, INA, INSL5, IRAG1, IRAG2, IRGM, ITGA7, ITGA9, ITGAV, ITGBL1, ITM2B, IVNS1ABP, JARID2, JMY, JUNB, KAT6B, KAT7, KAT8, KATNA1, KCNH6, KCNK1, KCNS2, KCTD7,
KCTD9, KIF17, KIF27, KIF2C, KLC2, KLK1, KRT19, KRT7, KRT75, KRT9, KRTAP5-1, KTN1, LAMB2, LAMC1, LARGE2, LBR, LCE5A, LDB1, LDLRAP1, LGALS3, LITAF, LPIN2, LRIG3, LRRC1, LRRC4B,
LRRC8D, LSM4, LTO1, LYSMD3, LZTS2, MAB21L1, MAEA, MAEL, MAP2K6, MAPK1, MAPK8IP2, MAPKAP1, MARCHF10, MARS1, MATR3, MBD1, MED22, MED30, MEIS1, METTL16, MFGE8, MGRN1, MICAL3, MIP, MLLT3,
MLLT6, MLXIPL, MMP19, MNAT1, MRPS2, MRPS25, MRPS34, MSH2, MSRA, MTERF4, MTHFSD, MTNR1B, MTO1, MUC20, MYBL2, MYC, MYCBPAP, MYL4, MYO3B, MYT1, NAGS, NCAPH2, NCDN, NDC80, NDEL1,
NDUFS3, NDUFS5, NEK8, NELFE, NELL2, NF1, NFATC1, NFATC2IP, NGEF, NHERF2, NHSL1, NIPBL, NNAT, NNMT, NOBOX, NOCT, NPPB, NR4A1, NR5A1, NXPH2, NXT2, OASL, ODC1, OGT, OPRD1,
OPTN, ORC1, OTUD6B, OXCT1, OXGR1, P4HA2, PACSIN3, PADI4, PAK1IP1, PAPSS1, PAWR, PAX1, PAX6, PCGF5, PCMTD1, PCYT2, PDCD4, PDE4D, PDE6D, PDHA1, PDXP, PEBP1, PFKFB3, PGC, PGM2L1,
PGS1, PIAS2, PIAS3, PICALM, PIK3C2A, PIK3C3, PIK3CB, PINK1, PLA2G1B, PLA2G2D, PLA2G7, PLAUR, PLCXD1, PLEKHA7, PLEKHG3, PLK3, PLOD1, PLRG1, PNKD, PODXL2, POLE, POLH, POLR3B, POLR3GL, POU3F1,
PPIL2, PPP1R21, PPP1R3F, PPP1R8, PPP1R9B, PPP4R1, PPT1, PREP, PRKACA, PRKAR2B, PRKCB, PRMT5, PROC, PRRC1, PRRG4, PSMA1, PSMB2, PSMB6, PSMC4, PSMG2, PTBP1, PTK2, PTPN12, PTPRG, PTPRT,
RAB13, RAB17, RAB18, RAB31, RAB7A, RAB8A, RAC1, RAC2, RAD51C, RAD9B, RAG1, RALY, RANBP1, RANBP10, RANBP9, RAP1A, RASGRP4, RBBP6, RBMX2, RCC1L, RCSD1, RCVRN, RECQL4, REM1, REPS2,
RETSAT, RFTN1, RGS2, RGS5, RGS8, RIPK2, RNF31, RNF32, RNPEP, RPL15, RPL19, RPS12, RPS19BP1, RRAGA, RRM1, RRM2, RTN4IP1, RUNDC1, RXRG, RYR2, S1PR2, SCMH1, SDCBP2, SDF4, SEC14L1,
SF3A2, SGCB, SGCD, SGMS1, SH3RF2, SHISA5, SLAMF8, SLC12A4, SLC25A12, SLC25A23, SLC25A25, SLC25A28, SLC25A42, SLC2A6, SLC30A2, SLC30A9, SLC36A1, SLC36A3, SLC38A4, SLC45A1, SLC4A1AP, SLC4A8, SLC5A10, SLC6A11, SLC6A6,
SLC6A7, SLC7A1, SLC7A2, SLC7A4, SLMAP, SMAD5, SMARCA5, SMARCAD1, SMC3, SMOC1, SNRPD2, SNTG2, SOAT2, SOD1, SPARCL1, SPATA20, SPATS2, SPESP1, SPICE1, SPINT2, SPOCK3, SPPL3, SPSB4, SPTY2D1, SQLE,
SREBF2, SRPK2, SRRM1, SSBP3, SSR1, ST18, ST6GAL1, STARD10, STK3, STK38L, STK40, STOX2, STT3A, STX6, SUCLG1, SUGCT, SULF2, SV2B, SYNGR3, TAC4, TACR3, TAF1D, TARDBP, TBCA, TBCD,
TBX19, TCF20, TCIRG1, TERF2, TEX2, TGFBR3, THAP12, TJP2, TJP3, TKT, TLK2, TM7SF2, TMCC3, TMED10, TMEM123, TMEM143, TMEM154, TMEM17, TMEM39B, TMEM63B, TMIGD1, TMUB1, TNF, TNFAIP3, TNIP1,
TNNT3, TNS4, TPP1, TPT1, TRAPPC4, TRIM21, TRIM71, TRPC3, TRPC5, TRPM1, TTN, TTYH3, TXNDC12, TXNL1, UBA3, UBLCP1, UCHL3, UCP2, UGGT1, UNC5C, UNC5D, UPK3A, UQCRB, USHBP1, USP12,
USP28, VAMP2, VAMP3, VDR, VTN, WDR1, WDR35, WDR45, WEE1, WNK2, WNT2B, WNT7B, WRN, WSB2, YARS1, YBX1, ZAP70, ZBP1, ZBTB39, ZBTB7A, ZDHHC17, ZDHHC24, ZFAND2A, ZFP64, ZFP91,
ZFPM1, ZFYVE1, ZIC3, ZMIZ1, ZNF280D
